Organism: Homo sapiens
Source: GenCC gene-disease validity submissions

Genes (1):
- CEP112 (centrosomal protein 112): limited (unknown, Labcorp Genetics (formerly Invitae)) PMID:30296263 PMID:31654588

Disease: spermatogenic failure 44
Identifier: MONDO:0033622
